GO term: positive regulation of endocytic recycling
Species: Sus scrofa
Database: Gene Ontology annotations
Description: Any process that activates or increases the frequency, rate or extent of endocytic recycling.
Identifier: GO:2001137
Parent terms: is a positive regulation of intracellular transport; is a regulation of endocytic recycling
Regulates: positively regulates endocytic recycling
Child terms with annotated genes: positive regulation of endosome to plasma membrane protein transport (1)
Aspect: biological process
Evidence codes: IEA electronic annotation

Genes annotated directly (3):
- EHD2 (EH domain containing 2): involved in, IEA
- EIPR1 (EARP complex and GARP complex interacting protein 1): involved in, IEA
- PLA2G4E (phospholipase A2 group IVE): involved in, IEA

Further genes annotated to more specific terms (1):
- AKAP5 (A-kinase anchoring protein 5)
